# ZNF793-AS1

Organism: Homo sapiens
Source: Enrichr library lncHUB lncRNA Co-Expression
Set type: genes whose expression correlates most with the named gene across public RNA-seq samples
Resource: https://amp.pharm.mssm.edu/lnchub/

Genes (100):
ZNF677, ZSCAN18, THYN1, DHPS, FMC1, GRIK5, ARL3, BRD3OS, COA5, CHST10, INO80B-WBP1, ARVCF, SERF1A, WDR83, TTLL1, MRFAP1L1, ZNF821, ZFP28, ZNF285, DCAKD, EID2B, YPEL1, ZFP2, SNRPN, ZNF568,
MAPK8IP1, WBP1, TCEA2, C18orf32, SMDT1, PHF21B, PRR3, ZNF461, ZSCAN1, ZNF420, TMEM42, ZNF32, DALRD3, HDHD2, GABARAPL2, ZNF875, GABARAP, FSD1, PTOV1, FAM229B, ZNF428, ARIH2OS, ZNF471, ZNF583, EID2,
ZNF404, ZNF793, ZBED11, ZNF419, TADA3, BEX4, CIRBP, MED29, ING4, ZNF582, ZNF502, ACYP2, WDR6, SNURF, IP6K2, ZFP82, FAM218A, GKAP1, ZNF415, CCDC106, ZNF625, RAB39B, SRRM5, ZNF853, SMIM11B,
ZNF177, HSD11B1L, ZNF559-ZNF177, ZNF135, TBCB, ZNF667, SELENOK, MCRIP1, MORN4, SERF1B, POMT1, RPL15, ZNF610, ZNF599, ATAT1, ELP6, ZNF781, ZNF569, ZNF570, SMIM11, ZNF607, ZNF527, CUEDC2, ATP6V0E2, ZFP30
